Organism: Homo sapiens
Source: TFLink, small- and large-scale evidence

Targets (7):
- EHBP1L1 (EH domain binding protein 1 like 1)
- WDR82 (WD repeat domain 82)
- LCN8 (lipocalin 8)
- TMEFF2 (transmembrane protein with EGF like and two follistatin like domains 2)
- DIP2A (DIP2 acetate--CoA ligase A)
- GLYCTK (glycerate kinase)
- NKD2 (NKD inhibitor of Wnt signaling pathway 2)

Transcription factor: ADCYAP1 (adenylate cyclase activating polypeptide 1)
